GO term: beta-catenin destruction complex
Species: Mus musculus
Database: Gene Ontology annotations
Description: A cytoplasmic protein complex containing glycogen synthase kinase-3-beta (GSK-3-beta), the adenomatous polyposis coli protein (APC), and the scaffolding protein axin, among others; phosphorylates beta-catenin, targets it for degradation by the proteasome.
Identifier: GO:0030877
Synonyms: APC-Axin-1-beta-catenin complex; Axin-APC-beta-catenin-GSK3B complex; BDC; beta-catenin degradation complex
Parent terms: is a intracellular protein-containing complex; is a catalytic complex
Aspect: cellular component
Evidence codes: IBA biological aspect of ancestor; IDA direct assay; IEA electronic annotation; ISO sequence orthology; ISS sequence or structural similarity; NAS non-traceable author statement

Genes annotated directly (13):
- Apc (APC, WNT signaling pathway regulator): part of, NAS PMID:9601641; ISS; IBA; ISO
- Apc2 (APC regulator of WNT signaling pathway 2): part of, NAS PMID:9601641; IBA
- Axin1 (axin 1): part of, IDA PMID:10318824; IDA PMID:11955436; NAS PMID:9601641; IBA; 2 more
- Axin2 (axin 2): part of, NAS PMID:9601641; IBA
- Cacybp (calcyclin binding protein): part of, ISS; IEA; ISO
- Csnk1a1 (casein kinase 1, alpha 1): part of, NAS PMID:9601641; ISS; ISO
- Ctnnb1 (catenin beta 1): part of, IDA PMID:10318824; ISS; IEA; ISO
- Ctnnbip1 (catenin beta interacting protein 1): part of, IBA; IEA; ISO
- Dact1 (dishevelled-binding antagonist of beta-catenin 1): colocalizes with, ISS; IEA; ISO
- Gsk3a (glycogen synthase kinase 3 alpha): part of, NAS PMID:9601641
- Gsk3b (glycogen synthase kinase 3 beta): part of, IDA PMID:10318824; NAS PMID:9601641; IBA; ISO; 1 more
- Siah1a (siah E3 ubiquitin protein ligase 1A): part of, ISO
- Siah1b (siah E3 ubiquitin protein ligase 1B): part of, ISO
